Organism: Homo sapiens
Source: Harmonizome
Disease-gene interactions from manually curated literature

Gastritis, Atrophic: IL1B
Glaucoma 1, Open Angle, M: GLC1M
Klippel-Trenaunay-Weber Syndrome: AGGF1, KTWS
  A rare congenital syndrome characterized by large cutaneous hemangiomata with hypertrophy of the related bones and soft tissues. (Human Disease Ontology, DOID_2926)
Familial benign hypercalcemia, type 3: AP2S1
Muir-Torre Syndrome: MLH1, MSH2
  OMIM mapping confirmed by DO. [SN]. (Human Disease Ontology, DOID_0050465)
Thrombocytopenia, Neonatal Alloimmune: ITGB3
Sacroiliitis: POMC
Amyotrophic Lateral Sclerosis 4, Juvenile: SETX
  A type of ALS with juvenile onset caused_by mutation located_in senataxin gene (SETX) located_in chromosome 9. (Human Disease Ontology, DOID_0060196)
Stargardt disease 3: ELOVL4
Ribose 5-Phosphate Isomerase Deficiency: RPIA
AXENFELD-RIEGER SYNDROME, TYPE 2: RIEG2
T cell immunodeficiency primary: ZAP70
Adenylosuccinate lyase deficiency: ADSL
  Adenylosuccinate lyase deficiency, also called adenylosuccinase deficiency, is an autosomal recessive inherited disorder of purine metabolism. Clinical signs are non-specific and include psychomotor retardation, epileptic seizures, and behavioral disorders similar to autism. All of these may be associated with growth retardation and amyotrophy. (Orphanet Rare Disease Ontology, Orphanet_46)
Charcot-Marie-Tooth disease, Type 4E: EGR2, MPZ
Erythrocyte Lactate Transporter Defect: SLC16A1
Abdominal obesity metabolic syndrome: AOMS1, MTTP, PPARA
  OMIM mapping confirmed by DO. [SN]. (Human Disease Ontology, DOID_14221)
Epidermolysis Bullosa With Congenital Localized Absence Of Skin And Deformity Of Nails: COL7A1
Charcot-Marie-Tooth disease, Type 2K: GDAP1
Cold-Induced Sweating Syndrome 1: CLCF1
Alcohol-Related Disorders: NFKB1, TNF, AKT1
Prion Diseases: PRNP
Diabetic Ketoacidosis: INS
  OMIM mapping confirmed by DO. [SN]. (Human Disease Ontology, DOID_1837)
Dementia, Vascular: SDHAF1
Neoplasms, Mesothelial: MSLN
MICROPHTHALMIA, ISOLATED 7: GDF3
Premature Ovarian Failure 7: NR5A1
Esophageal Stenosis: SOD2
  An abnormal narrowing of the lumen of the esophagus. (Human Phenotype Ontology, HP_0010450)
Joubert syndrome 1: TCTN1, INPP5E
Split hand foot deformity 1: SEM1, SHFM5
Salivary Gland Adenoma, Pleomorphic: PLAG1

Collection: CTD Gene-Disease Associations
